Organism: Mus musculus
Source: Gene Ontology annotations
Aspect: biological process
Evidence codes: IMP mutant phenotype; ISO sequence orthology

Genes annotated directly (2):
- Ar (androgen receptor): involved in, ISO
- Gabrb3 (GABRB3, gamma-aminobutyric acid type A receptor subunit beta 3): acts upstream of or within, IMP PMID:17927825

Further genes annotated to more specific terms (59):
Abat, Acvr2a, Aplp2, App, Avp, Avpr1a, Brinp1, Crebrf, Crhbp, Cyp11a1, Dbh, Ddo, Dmrta1, Drd1, Drd5, Esp1, Fev, Fuom, Gal, Gnaq, Grin1, Grn, Hcn1, Hexb, Kalrn,
Klk14, Mapk8ip2, Mbd2, Ncoa1, Ncoa2, Nhlh2, Nlgn4l, Npas1, Npas3, Nr3c1, Oprk1, Oprm1, Oxt, Oxtr, P2rx1, Pgr, Ppp1r1b, Ppp1r9b, Prl, Pten, Serpina5, Serpine2, Slc6a4, Svs3a, Taar5,
Tacr1, Tgm4, Th, Thra, Thrb, Trpc2, Ube2q1, Vmn2r116, Zfx

GO term: reproductive behavior
The specific behavior of an organism that is associated with reproduction.
Identifier: GO:0019098
Synonyms: reproductive behavior in a multicellular organism; reproductive behaviour
Parent terms: is a behavior; is a multicellular organismal reproductive process
Child terms with annotated genes: mating behavior (44); parental behavior (22)
